GO term: synapse (part 2 of 2)
Species: Mus musculus
Database: Gene Ontology annotations
Description: The junction between an axon of one neuron and a dendrite of another neuron, a muscle fiber or a glial cell. As the axon approaches the synapse it enlarges into a specialized structure, the presynaptic terminal bouton, which contains mitochondria and synaptic vesicles. At the tip of the terminal bouton is the presynaptic membrane; facing it, and separated from it by a minute cleft (the synaptic cleft) is a specialized area of membrane on the receiving cell, known as the postsynaptic membrane. In response to the arrival of nerve impulses, the presynaptic terminal bouton secretes molecules of neurotransmitters into the synaptic cleft. These diffuse across the cleft and transmit the signal to the postsynaptic membrane.
Identifier: GO:0045202
Synonyms: synaptic junction
Parent terms: is a cell junction
Child terms with annotated genes: neuromuscular junction (109); excitatory synapse (114); inhibitory synapse (30); synaptic membrane (601); ribbon synapse (34); Schaffer collateral - CA1 synapse (158); glycinergic synapse (18); dopaminergic synapse (22); presynapse (937); postsynapse (1122); glutamatergic synapse (927); cholinergic synapse (22); GABA-ergic synapse (185); neuron to neuron synapse (572); serotonergic synapse (3); cerebellar Golgi cell to granule cell synapse (2); perforant pathway to dendrate granule cell synapse (3)
Aspect: cellular component
Further genes annotated only to more specific terms: 1229
Evidence codes: EXP inferred from experiment; IBA biological aspect of ancestor; IDA direct assay; IEA electronic annotation; IEP expression pattern; IGI genetic interaction; IMP mutant phenotype; IPI physical interaction; ISO sequence orthology; ISS sequence or structural similarity; NAS non-traceable author statement; TAS traceable author statement

Genes annotated directly, continued:
- Ppp2ca: is active in, IDA (part of brain) PMID:16420440; IDA (part of cerebellum) PMID:16420440; IEP (part of brain) PMID:16420440; IEP (part of cerebellum) PMID:16420440
- Ppp2r1a: is active in, EXP (part of brain) PMID:16452087; IDA (part of brain) PMID:16452087; EXP (part of glutamatergic synapse; part of forebrain) PMID:24413018; IDA (part of glutamatergic synapse; part of forebrain) PMID:24413018
- Ppp2r1b: is active in, EXP (part of glutamatergic synapse; part of forebrain) PMID:24413018; IDA (part of glutamatergic synapse; part of forebrain) PMID:24413018
- Ppp2r2a: is active in, EXP (part of glutamatergic synapse; part of forebrain) PMID:24413018; IDA (part of glutamatergic synapse; part of forebrain) PMID:24413018
- Ppp3r1: is active in, EXP (part of glutamatergic synapse; part of forebrain) PMID:24413018; IDA (part of glutamatergic synapse; part of forebrain) PMID:24413018
- Prkar1a (protein kinase, cAMP dependent regulatory, type I, alpha): is active in, EXP (part of glutamatergic synapse; part of forebrain) PMID:24413018; IDA (part of glutamatergic synapse; part of forebrain) PMID:24413018
- Prkar1b: is active in, EXP (part of glutamatergic synapse; part of forebrain) PMID:24413018; IDA (part of glutamatergic synapse; part of forebrain) PMID:24413018
- Prkar2a: is active in, EXP (part of glutamatergic synapse; part of forebrain) PMID:24413018; IDA (part of glutamatergic synapse; part of forebrain) PMID:24413018
- Prrt2: located in, EXP PMID:27052163; EXP PMID:29056747; IEA
- Prss12: located in, IDA PMID:18230682
- Ptchd1 (patched domain containing 1): is active in, IBA | located in, IDA PMID:29118110; IEA
- Ptprn: is active in, IBA | located in, ISS; IEA; ISO
- Ptprz1 (protein tyrosine phosphatase receptor type Z, polypeptide 1): is active in, EXP (part of brain) PMID:16452087; IDA (part of brain) PMID:16452087
- Purg: is active in, EXP (part of hippocampal formation) PMID:25211037; IDA (part of hippocampal formation) PMID:25211037
- Qki: is active in, EXP (part of brain) PMID:16452087; IDA (part of brain) PMID:16452087
- Ranbp6: is active in, EXP (part of hippocampal formation) PMID:25211037; IDA (part of hippocampal formation) PMID:25211037
- Rapsn: located in, IDA PMID:20053883; IEA
- Relb: is active in, IDA (part of forebrain) PMID:22514330; IEP (part of forebrain) PMID:22514330
- Rgs12 (regulator of G-protein signaling 12): colocalizes with, ISS | located in, ISS; IEA; ISO
- Rheb: is active in, EXP (part of hippocampal formation) PMID:25211037; IDA (part of hippocampal formation) PMID:25211037
- Rims1: located in, IDA PMID:19812333; IEA
- Rims4: is active in, ISO | located in, IEA
- Rph3a: is active in, IBA | located in, ISS
- Rpl10: is active in, EXP (part of brain) PMID:16452087; IDA (part of brain) PMID:16452087
- Rpl10a: is active in, EXP (part of brain) PMID:16452087; IDA (part of brain) PMID:16452087
- Rpl12: is active in, EXP (part of hippocampal formation) PMID:25211037; IDA (part of hippocampal formation) PMID:25211037
- Rpl13: is active in, EXP (part of hippocampal formation) PMID:25211037; IDA (part of hippocampal formation) PMID:25211037
- Rpl13a: is active in, EXP (part of hippocampal formation) PMID:25211037; IDA (part of hippocampal formation) PMID:25211037
- Rpl14: is active in, EXP (part of hippocampal formation) PMID:25211037; IDA (part of hippocampal formation) PMID:25211037
- Rpl15: is active in, EXP (part of hippocampal formation) PMID:25211037; IDA (part of hippocampal formation) PMID:25211037
- Rpl17: is active in, EXP (part of brain) PMID:16452087; IDA (part of brain) PMID:16452087; EXP (part of hippocampal formation) PMID:25211037; IDA (part of hippocampal formation) PMID:25211037
- Rpl19: is active in, EXP (part of brain) PMID:16452087; IDA (part of brain) PMID:16452087
- Rpl21: is active in, EXP (part of hippocampal formation) PMID:25211037; IDA (part of hippocampal formation) PMID:25211037
- Rpl22: is active in, IDA (part of hippocampal formation) PMID:25211037
- Rpl23: is active in, EXP (part of hippocampal formation) PMID:25211037; IDA (part of hippocampal formation) PMID:25211037
- Rpl23a: is active in, EXP (part of hippocampal formation) PMID:25211037; IDA (part of hippocampal formation) PMID:25211037
- Rpl24: is active in, EXP (part of brain) PMID:16452087; IDA (part of brain) PMID:16452087; EXP (part of hippocampal formation) PMID:25211037; IDA (part of hippocampal formation) PMID:25211037
- Rpl26: is active in, EXP (part of hippocampal formation) PMID:25211037; IDA (part of hippocampal formation) PMID:25211037
- Rpl27: is active in, EXP (part of hippocampal formation) PMID:25211037; IDA (part of hippocampal formation) PMID:25211037
- Rpl27a (ribosomal protein L27A): is active in, EXP (part of hippocampal formation) PMID:25211037; IDA (part of hippocampal formation) PMID:25211037
- Rpl28 (ribosomal protein L28): is active in, EXP (part of hippocampal formation) PMID:25211037; IDA (part of hippocampal formation) PMID:25211037
- Rpl29 (ribosomal protein L29): is active in, EXP (part of brain) PMID:16452087; IDA (part of brain) PMID:16452087
- Rpl30 (ribosomal protein L30): is active in, EXP (part of hippocampal formation) PMID:25211037; IDA (part of hippocampal formation) PMID:25211037
- Rpl31: is active in, EXP (part of brain) PMID:16452087; IDA (part of brain) PMID:16452087
- Rpl32 (ribosomal protein L32): is active in, EXP (part of hippocampal formation) PMID:25211037; IDA (part of hippocampal formation) PMID:25211037
- Rpl34: is active in, EXP (part of cerebral cortex) PMID:23071613; IDA (part of cerebral cortex) PMID:23071613
- Rpl35: is active in, EXP (part of hippocampal formation) PMID:25211037; IDA (part of hippocampal formation) PMID:25211037
- Rpl35a: is active in, EXP (part of hippocampal formation) PMID:25211037; IDA (part of hippocampal formation) PMID:25211037
- Rpl36: is active in, EXP (part of brain) PMID:16452087; IDA (part of brain) PMID:16452087
- Rpl36a: is active in, EXP (part of hippocampal formation) PMID:25211037; IDA (part of hippocampal formation) PMID:25211037
- Rpl37: is active in, EXP (part of brain) PMID:16452087; IDA (part of brain) PMID:16452087
- Rpl37a: is active in, EXP (part of hippocampal formation) PMID:25211037; IDA (part of hippocampal formation) PMID:25211037
- Rpl38: is active in, EXP (part of brain) PMID:16452087; IDA (part of brain) PMID:16452087; EXP (part of hippocampal formation) PMID:25211037; IDA (part of hippocampal formation) PMID:25211037
- Rpl5: is active in, EXP (part of brain) PMID:16635246; IDA (part of brain) PMID:16635246; EXP (part of hippocampal formation) PMID:25211037; IDA (part of hippocampal formation) PMID:25211037
- Rpl6: is active in, EXP (part of brain) PMID:16635246; IDA (part of brain) PMID:16635246
- Rpl7: is active in, EXP (part of brain) PMID:16452087; IDA (part of brain) PMID:16452087
- Rpl7a: is active in, EXP (part of brain) PMID:16452087; IDA (part of brain) PMID:16452087
- Rpl8: is active in, EXP (part of brain) PMID:16452087; IDA (part of brain) PMID:16452087; EXP (part of cerebral cortex) PMID:23071613; IDA (part of cerebral cortex) PMID:23071613; 2 more
- Rpl9: is active in, EXP (part of brain) PMID:16452087; IDA (part of brain) PMID:16452087
- Rplp0: is active in, EXP (part of hippocampal formation) PMID:25211037; IDA (part of hippocampal formation) PMID:25211037; ISO; IEA
- Rplp1: is active in, EXP (part of hippocampal formation) PMID:25211037; IDA (part of hippocampal formation) PMID:25211037
- Rplp2: is active in, EXP (part of brain) PMID:16452087; IDA (part of brain) PMID:16452087
- Rps10: is active in, EXP (part of hippocampal formation) PMID:25211037; IDA (part of hippocampal formation) PMID:25211037
- Rps11: is active in, EXP (part of hippocampal formation) PMID:25211037; IDA (part of hippocampal formation) PMID:25211037
- Rps12: is active in, EXP (part of hippocampal formation) PMID:25211037; IDA (part of hippocampal formation) PMID:25211037
- Rps14: is active in, EXP (part of hippocampal formation) PMID:25211037; IDA (part of hippocampal formation) PMID:25211037
- Rps15a: is active in, EXP (part of hippocampal formation) PMID:25211037; IDA (part of hippocampal formation) PMID:25211037
- Rps16: is active in, EXP (part of hippocampal formation) PMID:25211037; IDA (part of hippocampal formation) PMID:25211037
- Rps17: is active in, EXP (part of brain) PMID:16452087; IDA (part of brain) PMID:16452087
- Rps18: is active in, EXP (part of brain) PMID:16452087; IDA (part of brain) PMID:16452087
- Rps19 (ribosomal protein S19): is active in, EXP (part of brain) PMID:16452087; IDA (part of brain) PMID:16452087
- Rps2 (ribosomal protein S2): is active in, EXP (part of brain) PMID:16452087; IDA (part of brain) PMID:16452087
- Rps20: is active in, EXP (part of brain) PMID:16452087; IDA (part of brain) PMID:16452087
- Rps21 (ribosomal protein S21): is active in, EXP (part of brain) PMID:16452087; IDA (part of brain) PMID:16452087
- Rps23: is active in, EXP (part of brain) PMID:16452087; IDA (part of brain) PMID:16452087
- Rps24: is active in, EXP (part of hippocampal formation) PMID:25211037; IDA (part of hippocampal formation) PMID:25211037
- Rps25: is active in, EXP (part of brain) PMID:16452087; IDA (part of brain) PMID:16452087
- Rps26: is active in, EXP (part of hippocampal formation) PMID:25211037; IDA (part of hippocampal formation) PMID:25211037
- Rps27: is active in, EXP (part of cerebral cortex) PMID:23071613; IDA (part of cerebral cortex) PMID:23071613
- Rps27a: is active in, EXP (part of hippocampal formation) PMID:25211037; IDA (part of hippocampal formation) PMID:25211037
- Rps28: is active in, EXP (part of hippocampal formation) PMID:25211037; IDA (part of hippocampal formation) PMID:25211037
- Rps3: is active in, EXP (part of brain) PMID:16635246; IDA (part of brain) PMID:16635246
- Rps3a1 (ribosomal protein S3A1): is active in, EXP (part of brain) PMID:16635246; IDA (part of brain) PMID:16635246
- Rps4x: is active in, EXP (part of brain) PMID:16635246; IDA (part of brain) PMID:16635246
- Rps5: is active in, EXP (part of hippocampal formation) PMID:25211037; IDA (part of hippocampal formation) PMID:25211037
- Rps6ka1: is active in, EXP (part of hippocampal formation) PMID:25211037; IDA (part of hippocampal formation) PMID:25211037
- Rps6ka4: is active in, EXP (part of hippocampal formation) PMID:25211037; IDA (part of hippocampal formation) PMID:25211037
- Rps6ka6: is active in, EXP (part of hippocampal formation) PMID:25211037; IDA (part of hippocampal formation) PMID:25211037
- Rps6kb1: is active in, ISO | located in, IEA
- Rps7: is active in, EXP (part of brain) PMID:16452087; IDA (part of brain) PMID:16452087
- Rps9: is active in, EXP (part of brain) PMID:16452087; IDA (part of brain) PMID:16452087
- Rpsa: is active in, EXP (part of glutamatergic synapse; part of brain) PMID:18056256; IDA (part of glutamatergic synapse; part of brain) PMID:18056256
- Rtn3: is active in, EXP (part of brain) PMID:16452087; IDA (part of brain) PMID:16452087
- Rtn4: located in, IDA PMID:35771867; IEA
- Samd4: located in, IDA PMID:16221671; IEA
- Sarm1: located in, IDA PMID:21555464; EXP PMID:22678360; IEA
- Scamp1: located in, IDA (part of retina) PMID:18706977; IDA (part of main olfactory bulb external plexiform layer) PMID:18706977; IDA (part of main olfactory bulb internal plexiform layer) PMID:18706977
- Sdk1: is active in, IBA | located in, EXP PMID:20219992; ISS; IEA
- Sdk2: is active in, IBA | located in, EXP PMID:20219992; IDA PMID:26287463; IEA
- Sema4b (sema domain, immunoglobulin domain (Ig), transmembrane domain (TM) and short cytoplasmic domain, (semaphorin) 4B): located in, IDA PMID:15978582
- Septin2: located in, IDA PMID:11739749
- Septin5: located in, IDA PMID:11739749
- Septin7: located in, IDA PMID:11739749
- Sh3kbp1: is active in, ISO; IEA | located in, IEA
- Shisa9: located in, IDA PMID:20185686; IEA
- Slc16a1: is active in, EXP (part of brain) PMID:15572359; IDA (part of brain) PMID:15572359
- Slc17a7: located in, IDA (part of glutamatergic neuron; part of hippocampus) PMID:15118123; IDA (part of Purkinje cell) PMID:16814779; IEA; ISO PMID:15681343
- Slc18a1: is active in, IDA (part of forebrain) PMID:23201251; IDA (part of hippocampal formation) PMID:23201251; IDA (part of striatum) PMID:23201251
- Slc1a1: is active in, IDA PMID:12710013 | located in, IEA
- Slc1a2: located in, IDA PMID:12558972; IEA
- Slc1a3: located in, IDA PMID:12558972; IEA
- Slc2a1: is active in, IDA PMID:29490264
- Slc32a1: located in, IEA; ISO PMID:15681343
- Slc3a2: is active in, EXP (part of brain) PMID:24534009; IDA (part of brain) PMID:24534009
- Slc4a10 (solute carrier family 4, sodium bicarbonate cotransporter-like, member 10): located in, IDA PMID:26136660
- Slc6a11: is active in, EXP (part of brain) PMID:24534009; IDA (part of brain) PMID:24534009
- Slc6a4: is active in, IBA | located in, IDA PMID:29038237; IEA
- Slc8a1: located in, IDA (part of CA1 field of hippocampus) PMID:29274751; ISO
- Slc8a2: located in, IDA (part of CA1 field of hippocampus) PMID:29274751
- Slc8a3: located in, IDA (part of CA1 field of hippocampus) PMID:29274751; IEA; ISO
- Slc9a6 (solute carrier family 9 (sodium/hydrogen exchanger), member 6): located in, IDA PMID:24035762
- Slitrk1: located in, IDA PMID:27273464; IEA
- Snap25: located in, IDA (part of neuron; part of hippocampus) PMID:10712642; IEA
- Snapin (SNAP-associated protein): located in, IEA; ISO PMID:10195194
- Snca: located in, IDA PMID:10964942; ISS; IEA; ISO
- Sncb: located in, IDA PMID:10964942
- Sntb1: is active in, IBA | located in, IDA PMID:10995443
- Sntb2: is active in, IBA | located in, IDA PMID:10995443
- Snx14: is active in, IDA (part of cerebral cortex) PMID:24859318
- Sorbs1: located in, IDA PMID:26527617
- Sorbs2 (sorbin and SH3 domain containing 2): is active in, IBA | located in, IDA PMID:26527617
- Sorcs2: located in, EXP PMID:27457814; IEA
- Spart: located in, IDA (part of neuron; part of retina) PMID:21707618
- Spg11: is active in, IBA | located in, IMP (part of cerebral cortex) PMID:24794856; IEA; ISO
- Sphk1: located in, EXP PMID:24929359; IEA
- Srpx2: is active in, ISO; IEA | located in, IEA
- Sv2a: located in, ISO; ISO PMID:10712642
- Syn1: located in, IDA PMID:14622577; IDA PMID:15071120; IDA PMID:15479642; IDA PMID:16025111; 4 more
- Syn2 (synapsin II): located in, IDA PMID:15071120; IEA
- Syn3: located in, IDA PMID:15071120
- Syngr3: located in, EXP PMID:14755516; IDA (part of retina) PMID:18706977; IDA (part of main olfactory bulb external plexiform layer) PMID:18706977; IDA (part of main olfactory bulb internal plexiform layer) PMID:18706977; 1 more
- Synpo: located in, EXP PMID:9314539; IEA; ISO
- Syp: located in, IDA (part of neuron; part of hippocampus) PMID:10712642; IDA PMID:10995443; IDA PMID:12368914; IDA PMID:12533614; 10 more
- Tagln3: is active in, EXP (part of hippocampal formation) PMID:34269176; IDA (part of hippocampal formation) PMID:34269176; IMP (part of hippocampal formation) PMID:34269176
- Tdrd1: is active in, EXP (part of hippocampal formation) PMID:25211037; IDA (part of hippocampal formation) PMID:25211037
- Tdrd5: is active in, EXP (part of hippocampal formation) PMID:25211037; IDA (part of hippocampal formation) PMID:25211037
- Tdrd6: is active in, EXP (part of hippocampal formation) PMID:25211037; IDA (part of hippocampal formation) PMID:25211037
- Tln2: located in, IDA (part of T cell) PMID:15128768; IEA; ISO
- Tmem240: located in, EXP PMID:22645316; IEA
- Tpd52: is active in, EXP (part of glutamatergic synapse; part of hippocampal formation) PMID:24413018; IDA (part of glutamatergic synapse; part of hippocampal formation) PMID:24413018; IEP (part of glutamatergic synapse; part of hippocampal formation) PMID:24413018
- Trappc4: located in, IDA PMID:11018053
- Tsc2: is active in, EXP (part of brain) PMID:16452087; IDA (part of brain) PMID:16452087; EXP (part of hippocampal formation) PMID:25211037; IDA (part of hippocampal formation) PMID:25211037 | located in, IEA
- Tsc22d4: located in, IDA PMID:20878296; IEA
- Ttyh1: is active in, EXP (part of brain) PMID:16635246; IDA (part of brain) PMID:16635246
- Tuba1a: is active in, IDA PMID:19056362
- Tulp1: located in, IDA PMID:19218615; IEA
- Uba52: is active in, EXP (part of brain) PMID:16452087; IDA (part of brain) PMID:16452087
- Unc13a: located in, IDA PMID:23791195
- Ush1c: located in, IDA PMID:14578428
- Usp14: located in, IDA PMID:12368914
- Utrn: located in, IDA PMID:10995443
- Vamp2: located in, IDA (part of retina) PMID:18706977; IDA (part of main olfactory bulb external plexiform layer) PMID:18706977; IDA (part of main olfactory bulb internal plexiform layer) PMID:18706977; IDA PMID:20943658; 2 more
- Vcan: is active in, IBA; ISO
- Vcp: is active in, EXP (part of brain) PMID:16635246; IDA (part of brain) PMID:16635246; EXP (part of brain) PMID:24534009; IDA (part of brain) PMID:24534009
- Vcpip1: is active in, EXP (part of brain) PMID:16452087; IDA (part of brain) PMID:16452087
- Vldlr: is active in, IDA (part of glutamatergic synapse; part of hippocampal formation) PMID:25644714
- Vps35: located in, IDA PMID:29118110
- Wasf1: located in, EXP PMID:24153177; IEA; ISO
- Wasf2: is active in, EXP (part of brain) PMID:28252024; IDA (part of brain) PMID:28252024
- Wdr1: is active in, IDA (part of glutamatergic synapse; part of hippocampal formation) PMID:31171447
- Wipf3: is active in, EXP (part of hippocampal formation) PMID:34269176; IDA (part of hippocampal formation) PMID:34269176; IMP (part of hippocampal formation) PMID:34269176
- Wnt3a: is active in, IDA (part of glutamatergic synapse; part of hippocampal formation) PMID:16501258
- Ybx1: is active in, EXP (part of hippocampal formation) PMID:25211037; IDA (part of hippocampal formation) PMID:25211037
- Ybx3: is active in, EXP (part of hippocampal formation) PMID:25211037; IDA (part of hippocampal formation) PMID:25211037
- Zmynd19: is active in, IBA | located in, IDA PMID:15950311
- Zzef1: located in, IDA PMID:33158444

Genes annotated directly: is active in, IBA (46):
Tiam2, Syap1, Kidins220, Acte1, Chrm2, Cnih2, C1ql2, Bcan, Hapln3, Acan, C1ql1, Hapln2, Syt11, Cntn6, Ptprn2, Syt7, Hrh4, Dnm1, Cdh16, Cntnap1, C1ql3, Slc5a7, Map1a, Doc2b, Cdhr5,
C1qtnf3, Chrm1, Hapln4, Syt4, Lin7b, C1ql4, Chrm3, Cpeb2, Rph3al, Hrh3, Doc2g, Actg1, Actb, Cnih3, Chrm5, Git2, Gpc2, Cntn5, Tiam1, Chrm4, Dnm3

Genes annotated directly: located in, ISS; IEA; ISO (28):
- Lzts3 (leucine zipper, putative tumor suppressor family member 3)
- Brsk1 (BR serine/threonine kinase 1)
- Bcr (BCR activator of RhoGEF and GTPase)
- Tenm2 (teneurin transmembrane protein 2)
- Prr7 (proline rich 7 (synaptic))
- Septin4 (septin 4)
- Pja2 (praja ring finger ubiquitin ligase 2)
- Septin8 (septin 8)
- Whrn (whirlin)
- Nsmf (NMDA receptor synaptonuclear signaling and neuronal migration factor)
- C4a (complement C4A)
- Gap43 (growth associated protein 43)
- Cdk5 (cyclin dependent kinase 5)
- Dnmbp (dynamin binding protein)
- Lgi1 (leucine-rich repeat LGI family, member 1)
- Magi2 (membrane associated guanylate kinase, WW and PDZ domain containing 2)
- Hcrt (hypocretin)
- Arc (activity regulated cytoskeletal-associated protein)
- Sharpin (SHANK-associated RH domain interacting protein)
- Colq (collagen like tail subunit of asymmetric acetylcholinesterase)
- Mapk8 (mitogen-activated protein kinase 8)
- Kcnc2 (potassium voltage gated channel, Shaw-related subfamily, member 2)
- Abr (active BCR-related gene)
- Camk2b (calcium/calmodulin-dependent protein kinase II, beta)
- Slc9a5 (solute carrier family 9 (sodium/hydrogen exchanger), member 5)
- Adgrl1 (adhesion G protein-coupled receptor L1)
- Rac1 (Rac family small GTPase 1)
- Ptprc (protein tyrosine phosphatase receptor type C)

Genes annotated directly: is active in, ISO (41):
Ap2a2, Bcas1, Pld1, Sparc, Rab1b, Rap2a, Flot2, Rpl11, Gabra3, Rela, Daam1, Sh3gl2, Ppp3ca, Ywhag, Ppp3cb, Mylk, Actn1, Atg16l1, Rpl3, Map1lc3a, Arhgdia, Slc6a8, Madd, Rpl18a, Vgf,
Grn, Rab1a, Rps13, Rock1, Axin1, Dpysl2, Tufm, Chrnb2, Slitrk5, Cdh13, Ywhae, Stx2, Sh3gl1, Rpl18, Rab18, Chrna3

Genes annotated directly: located in, ISO (13):
- Cntn2 (contactin 2)
- Ptgs2 (prostaglandin-endoperoxide synthase 2)
- Cd53 (CD53 antigen)
- Ndufa13 (NADH:ubiquinone oxidoreductase subunit A13)
- Dlg3 (discs large MAGUK scaffold protein 3)
- Efnb1 (ephrin B1)
- Chn2 (chimerin 2)
- Drd4 (dopamine receptor D4)
- Napb (N-ethylmaleimide sensitive fusion protein attachment protein beta)
- C4b (complement C4B)
- Flrt3 (fibronectin leucine rich transmembrane protein 3)
- Arpp19 (cAMP-regulated phosphoprotein 19)
- Coro1c (coronin, actin binding protein 1C)

Genes annotated directly: located in, IEA; ISO (16):
- Cacnb4 (calcium channel, voltage-dependent, beta 4 subunit)
- Chrnb1 (cholinergic receptor nicotinic beta 1 subunit)
- Cript (cysteine-rich PDZ-binding protein)
- Grin3a (glutamate receptor ionotropic, NMDA3A)
- Gripap1 (GRIP1 associated protein 1)
- Homer1 (homer scaffolding protein 1)
- Kcna2 (potassium voltage-gated channel, shaker-related subfamily, member 2)
- Kcnb1 (potassium voltage gated channel, Shab-related subfamily, member 1)
- Lrfn3 (leucine rich repeat and fibronectin type III domain containing 3)
- Pacsin1 (protein kinase C and casein kinase substrate in neurons 1)
- Shank1 (SH3 and multiple ankyrin repeat domains 1)
- Stx4a (syntaxin 4A (placental))
- Syndig1 (synapse differentiation inducing 1)
- Syngap1 (synaptic Ras GTPase activating protein 1 homolog (rat))
- Trim9 (tripartite motif-containing 9)
- Zdhhc5 (zinc finger, DHHC domain containing 5)

Genes annotated directly: is active in, ISO; IEA (20):
- Ywhah (tyrosine 3-monooxygenase/tryptophan 5-monooxygenase activation protein, eta polypeptide)
- Rps15 (ribosomal protein S15)
- Rhob (ras homolog family member B)
- Flot1 (flotillin 1)
- Atg5 (autophagy related 5)
- Slc6a7 (solute carrier family 6 (neurotransmitter transporter, L-proline), member 7)
- Slc6a17 (solute carrier family 6 (neurotransmitter transporter), member 17)
- Rab8a (RAB8A, member RAS oncogene family)
- Rab21 (RAB21, member RAS oncogene family)
- Usp46 (ubiquitin specific peptidase 46)
- Sqstm1 (sequestosome 1)
- Rabac1 (Rab acceptor 1 (prenylated))
- Apoa4 (apolipoprotein A-IV)
- Fcho2 (FCH domain only 2)
- Dpysl3 (dihydropyrimidinase-like 3)
- Gdi2 (GDP dissociation inhibitor 2)
- Phb1 (prohibitin 1)
- Eps15 (EGFR pathway substrate 15)
- Ywhaq (tyrosine 3-monooxygenase/tryptophan 5-monooxygenase activation protein theta)
- Napg (N-ethylmaleimide sensitive fusion protein attachment protein gamma)

Genes annotated directly: located in, IEA (163):
Anxa7 Gna14 Ap1s2 Shank3 Ppp1r9a Fgf12 Anxa9 Cacng4 Farp1 Hrh2 Dcdc2a Unc5c Dok7 Slurp2 Septin11 Crh Htr6 Nrgn Etv5 Ptprs Vamp1 Mycbpap Baalc Mpst Dlg2
Cacng7 Chat Ric3 Rab11fip5 Septin3 Ly6f Kcnip1 Htr5b Ly6h Gnaq Snph Itsn2 Synpr Slc30a3 Slc17a6 Ly6g2 Hip1 Ston2 Drd3 Gsg1l Fbxo41 Rims2 Vps54 Lypd6 Cln3
Gprin3 Orai1 Tor1a Lrit3 Dlgap2 Cacna1g Cav2 Htt Rgs8 Gls Dact1 Srgap3 Rgs17 Ly6g6e Vwc2l Igsf9 Frrs1l Stx1a Nrn1 Kcnab2 Sez6 Adarb1 Arf1 Chrdl1 Tmod2
Ly6e Shank2 Ly6g6d Lama5 Gjc1 Lgi3 Slc1a6 Frmpd1 Cdk16 Vamp3 Prrt1 Olfm3 Htr2b Pi4k2a Lypd1 Tanc1 Cacng8 Ext1 Ly6g6g Rims3 Lrfn2 Cpt1c Tpgs1 Htr1f Sipa1l1
Cacng5 Olfm1 Enah Kcnq3 Stim1 Stac3 Prr12 Lrp6 Npr2 Cadps2 Ly6g Slc38a6 Psca Kif1a Drd2 Prkcg Shc3 Ndfip1 Il1rapl2 Aph1b Egr3 Ly6c1 Slc6a2 Itsn1 Htr2c
Hrh1 Pmch Ophn1 Lynx1 Cacng2 Aph1c Ly6i Arfgef2 Cep89 Grm2 Vamp7 Homer3 Pvalb Gjd2 Vwc2 Celf6 Ly6a Slc1a7 Cadm2 Flrt2 Rasd2 Homer2 Ezh2 Slc17a8 Kcnq2
Ssh1 Phactr1 Arid1b Prima1 Lrfn1 Lzts1 Rasgrp2 Pdlim4 Cd24a Fgf14 Unc13b Ly6c2 Rimbp2

Genes annotated directly: located in, ISS; ISO (4):
Apbb1 Atp1a3 Rapgef2 Srcin1

Genes annotated directly: is active in, IBA | located in, IEA (13):
Camkv, Cntnap3, Cntnap4, Cntnap5a, Cntnap5b, Cntnap5c, Cpeb1, Cyfip1, Dnm2, Doc2a, Egflam, Lama4, Map1b

Genes annotated directly: is active in, IBA | located in, ISO (4):
Begain, Exoc4, Git1, Pcdh15

Genes annotated directly: located in, ISS; IEA (6):
- Arl8a (ADP-ribosylation factor-like 8A)
- Dscam (DS cell adhesion molecule)
- Dscaml1 (DS cell adhesion molecule like 1)
- Grap (GRB2-related adaptor protein)
- Klhl17 (kelch-like 17)
- Psen1 (presenilin 1)

Genes annotated directly: located in, ISO; IEA (4):
- Prkn (parkin RBR E3 ubiquitin protein ligase)
- Ptger2 (prostaglandin E receptor 2 (subtype EP2))
- Pgrmc1 (progesterone receptor membrane component 1)
- Sema4f (sema domain, immunoglobulin domain (Ig), TM domain, and short cytoplasmic domain)

Shown not to apply (1):
- Myo7a : located in, IDA PMID:8842737

Complexes and other annotated entities (16):
- Neuronal nicotinic acetylcholine receptor complex, 3xalpha4-2xbeta2: located in, IEA
- Neuronal nicotinic acetylcholine receptor complex, alpha3-alpha6-beta2-beta3: located in, IEA
- Neuronal nicotinic acetylcholine receptor complex, alpha7: located in, IEA
- Kv4.3-KChIP1 channel complex: located in, IEA
- GABA-A receptor, alpha4-beta2-delta: located in, IEA
- AP-2 Adaptor complex, alpha1 variant: located in, IEA
- Neuronal nicotinic acetylcholine receptor complex, alpha4-alpha5-beta2: located in, IEA
- Neuronal nicotinic acetylcholine receptor complex, 2xalpha4-3xbeta2: located in, IEA
- Neuronal nicotinic acetylcholine receptor complex, alpha9-alpha10: located in, IEA
- Muscle-type nicotinic acetylcholine receptor complex, alpha1-beta1-delta-epsilon: located in, IEA
- AP-2 Adaptor complex, alpha2 variant: located in, IEA
- Neuronal nicotinic acetylcholine receptor complex, alpha3-alpha6-beta4: located in, IEA
- GABA-A receptor, alpha1-beta3-gamma2: located in, IEA
- GABA-B receptor complex: located in, IEA
- Neuronal nicotinic acetylcholine receptor complex, alpha7-beta2: located in, IEA
- Muscle-type nicotinic acetylcholine receptor complex, alpha1-beta1-delta-gamma: located in, IEA
